# EW8

Organism: Homo sapiens
Source: Harmonizome dataset CCLE Cell Line Gene Expression Profiles
Set type: cell line
Association: gene-cell line associations by differential expression of gene across cell lines
Measurement: gene expression by microarray

cell line derived from bone (Cancer Cell Line Encyclopedia)

High expression (876):
NEUROD6, EBF3, TTTY15, CCT7, OR8D1, EGFLAM, C2CD4C, ZNF566, OTUD3, MED22, UBE3D, C5, PDS5B, TMEM71, PLA2G2E, MTA3, DDX3Y, PRR30, UXT, NUFIP1, POLR2I, LSM14A, ZNF345, UCK1, SSNA1,
PDCD5, TBCB, PDCD2L, ZNF585A, NUDT11, ZNF527, ZNF260, SAP30, TOMM22, MTNR1B, ZNF850, WDR5, BRD3OS, CLASP1, SNRNP40, FAAP24, NKX6-1, RAX, CYP27C1, SV2B, HS3ST4, CACNA1I, ST6GALNAC6, TP53TG5, PRADC1,
NPBWR1, GTPBP6, SSBP4, ZNF420, LOC100505635, POU3F2, PIAS4, SLC6A18, CHCHD5, C19orf25, RPA2, KCNQ2, ZNF565, SRP14, GALK1, NUDC, PGLYRP2, RPS16, KCNG2, NKPD1, EBP, WDR13, PRKY, ALKBH4, SNRNP200,
TEX44, SLC12A5, TMEM70, SLC7A10, HAP1, PPP1R1A, RBPJL, FAM99B, CFAP100, PSMD8, MAB21L3, NDUFB11, XGY2, L3MBTL3, ACTR1B, ZNF507, SNRNP27, CHRNE, ZNF182, LINC00482, THADA, CENPE, TMEM177, H1-1, ZNF529,
MRPS9, C3P1, DUOXA2, MYL10, COX5B, CFAP410, MRPS12, NUDT10, GPR45, MFAP4, MRPL43, KANSL3, POLR1B, TMEM147, BTBD17, ZFHX4, NXNL1, LOC100507562, ADRB3, TMEM132B, SHISA6, NDST4, SSR4P1, CNIH2, NUP42,
TIMM50, FAM110D, RTEL1, BAHD1, FOXN4, ZFP30, PPP1R3F, FH, MDFI, GARRE1, ZFTA, SYNGAP1, CERS1, IMPDH1, SENP3, NCAPH, PSENEN, CDX4, RPS4Y1, RBM11, CIAO1, RNF151, TMUB1, PRX, KLF15,
H2AZ1, COL20A1, LOC728485, KCNA2, ZNF593, FBL, LKAAEAR1, COX6B1, ADGRB1, ZMYND19, DNAH10, FBXO17, HUWE1, IGF2BP1, SAG, JPH1, LMTK1, CLCA1, NKX2-2, SHH, ZNF607, NACA4P, PAPSS1, UMPS, ABCB8,
CHERP, CES1P1, RNF175, LINC00029, TRAV8-1, PAF1, CNOT11, NR0B1, SMTNL1, AQP6, DOC2A, PTPN5, LMNB2, TSHZ3, ZNF875, SPR, MORC2, DPY19L3, DYNLL1, LOC100506870, STARD13, TAMALIN, HNRNPH3, UQCR10, ALMS1,
ANKRD39, LOXHD1, ESRRB, NTN1, ZNF382, SOX6, SLITRK3, SARS2, EXOSC2, ZCCHC12, PPP1R8, FAM47A, DSCR10, DIPK1B, FGF6, NDUFC1, CEP89, NPFFR1, GPSM1, MAPK15, CCDC142, SLC35G3, UROC1, LY6H, ALG6,
DGUOK, MRPL30, BARHL1, MYO10, EMCN, LIPI, CAMKK1, UBE2G2, FABP7, NR5A1, CRYAA, SCNN1G, ATP1B2, WDR83, SUPT5H, RRP1, KIF25-AS1, SPMIP4, ACP4, GRID2, TFAM, ATP5F1B, CIMAP1D, ZNF775, FGF11,
GPATCH3, PSMC3, CYRIA, TMEM105, PTGES3, NDN, SEMA6C, NIFK, MSANTD1, NCKAP5, LRRC43, LPAR4, PHOSPHO1, TYSND1, NLGN2, LINGO1, HCRTR2, CYP4F22, LOC100288152, ZNF335, GPKOW, TSR2, KRT25, SLC30A3, NANOS3,
BCAS4, TUB, RP9P, NHP2, B9D2, TRAV8-3, PBDC1, C19orf81, CACNA1G, LSM2, REXO4, MATN4, LRFN3, ZNF280C, GPR173, NPB, HDGFL2, HPF1, FOXP3, USH1G, WDR18, CHRDL2, FAM43B, RASL10B, KCNAB3,
PRR14L, DNAAF8, NFKBIB, TBATA, MAFG-AS1, MYG1, GADD45GIP1, ZNF785, PCNT, PLAG1, HOXD13, ZNF829, TEX22, MGARP, CDH23, DTNBP1, MSC, SRSF9, PQBP1, PSPN, AKAP7, ABHD6, MESP2, SPEM1, HOXA7,
EIF5B, KIAA1614, FADS2, ABCA5, KCNN1, NACC1, KMO, PRAC2, FAM120C, ZNF771, FANCE, PRRC2A, VPS37D, CAMK1G, BCAN, ADGRA1, PRR35, HTR1A, MRPS5, TMEFF2, BRWD3, PTGER1, CCDC9, TPSG1, DENND10P1,
TIMM17B, APOA4, ALX4, KIF25, MAP3K10, ZNF567, ACTR3B, PIANP, NELL2, ADRA2C, HMGXB4, IGLV3-19, LOC100287896, GALR3, TRPM4, CCDC134, DCDC2B, CHST10, TRAV5, DHX37, AQP7, ITM2A, CRABP1, XG, PIF1,
CTRB2, GAPVD1, COX7C, GPATCH1, NYX, AVP, SLC16A8, TIMM29, PHF13, EIF3K, LINGO3, C20orf181, SIAH3, TEKT5, JAKMIP2, DYRK1B, ZC3H6, ZNF383, WRAP53, C14orf180, RBM28, MAPT-AS1, MAPT, LINC00523, CACNA1H,
LOC283914, CACFD1, CLPP, MLIP, HIGD1B, DIXDC1, MIRLET7BHG, SLC6A7, TAS1R2, TPSD1, DNMT3A, ASMTL-AS1, ACTN2, SPART-AS1, NPY5R, ZKSCAN2, EFNA2, GAL3ST2, PROSER3, KCNE3, LACRT, COLGALT2, TROAP, PCDHA10, POLD2,
CHCHD2, BCL2L10, LOC145694, SPATA31G1, SLAIN1, DLX6, TRHDE, AVPR1B, ZNF780A, THAP3, SLC26A10P, MALSU1, CD99, PRDM11, GIPC3, GPT, LOC200772, CHRNB2, PDZD4, FAT4, BUB1B, UBA2, CNTN6, TRMT9B, MYL6B,
FREM1, SPMIP8, SFPQ, PKP1, ADIG, UTF1, STARD7, DTX2P1-UPK3BP1-PMS2P11, CPB2, HMCN1, THOP1, WDR62, C10orf62, KDSR, MAGED2, TMEM235, TAAR5, LRRC4C, CEBPG, CES5A, TSSK6, CALR3, SPAG7, ARF5, CEBPB,
PLK5, AMH, ZC3H8, LRPPRC, THOC6, LHB, ASIC2, SCAND1, NTMT1, CHORDC1, NME4, OTX2-AS1, SH3GL1P2, ZDHHC19, TMEM151A, HRC, PRDM8, TMED8, GDF11, FAM53C, IQCC, LDB2, PSTPIP1, CST9, MECR,
HSD11B1L, TSSK3, SALL2, PCDH12, ATP2B3, GAS2L2, SERTM1, SPACDR, MRPL51, PPFIA3, GFRA2, C19orf12, KRTAP5-9, CIB4, BHLHE23, TRBV7-8, CPNE7, CBARP, PRR5L, PRSS35, SPATC1L, SKIC2, KMT5C, TMEM98, AVPR2,
NUDT1, FOXD3, L1TD1, MVK, CENPM, VWA3A, SEM1, PAX7, RND2, COL21A1, NPY1R, ZFP82, PRAC1, BAHCC1, C3orf22, SNU13, PDE1A, STAC2, AMER2, OBP2B, NSG1, ITGAE, GSG1L, CD99P1, CSH2,
CER1, TPI1, EIF3I, QTRT1, LYPD1, CENPA, OXER1, TNRC6A, EFNB3, ARVCF, TICRR, NDUFB8, SLC38A5, MRPL39, CELA1, SPMAP2, BRD9, GABRA5, DKK2, ZNF146, MRPL28, ARHGAP19, ACACB, LOC730098, SIRAL2,
SLC22A8, IGF2BP3, PCYT1B, BCL11B, IWS1, MPHOSPH10, PLPP6, DLX4, PAPPA, DAB1, MCEMP1, PLCXD1, KCNJ4, TARS3, CCIN, CPA5, GLI1, PRRC2B, FLJ32154, SLC22A31, CPT1C, EWSAT1, NDUFB7, CCT2, DLGAP1,
R3HDM1, MEIOB, TRA2A, PRR34, PPY2P, TBCC, C8orf74, POLR3H, PMPCA, DDX31, SHISA7, IL34, CCDC197, KHK, HIP1, SRSF4, LCNL1, KLK14, ABHD16B, KLRG1, CSNK1G2, PKNOX1, USP12, TFAP2B, B4GALNT2,
SNRPF, CENPH, SPRN, LRRC3, ZFP41, HOXD9, MBD3, STUM, PHGDH, SIGLEC9, EFNB1, ASPDH, SLC25A11, FAM181B, ZCRB1, GRM2, PRDM12, TBX10, NFU1, SFXN4, FGF13, DBI, RPL3, DLX5, PUM1,
NDUFA7, TRIM54, TMEM11, ANKRD24, GPR162, SRCAP, DRD4, FLT4, ARMC5, OR7C2, NTN3, PHOX2A, HDAC10, DYNC2I2, PALM3, ZNF358, ZGLP1, SRL, PPIE, ARHGAP17, UNC119, MYOM2, TEKT2, DNAJB8, CHCHD7,
GP9, POU3F1, ASPNAT, LRP3, OR2B3, MEIS1, RANBP2, MGC27345, MAS1, CLCN1, HOXB13, CAMK2A, MOGAT2, DRC12, CTRL, GRIPAP1, SLC22A7, SMG6, CNOT6, GJC2, SPTBN4, BCL6B, LOC284600, ARRDC1-AS1, DLG4,
LONRF1, CCDC33, LOC729164, SOX18, KCTD19, TMEM250, EXOSC7, PSMC4, KRT85, CABP2, PRKCG, PNCK, GET1, CIITA, CFAP52, FZR1, DIRAS1, ZNF843, ATP5PO, RPL13A, EZH2, EID2, POP4, SLX9, KRT3,
GJD3, BAALC-AS2, C16orf86, TBC1D25, TMEM239, THAP8, CTDSP2, TSN, CRLF1, POLR2F, CEMP1, LGI4, RGL1, HAPLN2, INPP5E, PLCB3, TSPYL2, KAT2A, SAPCD2, GRP, NKX3-2, ADAM11, SKIDA1, SLC5A8, PITX3,
EXOSC4, PRR11, POLR2J, C1QA, DLG2, WFIKKN2, KHDC3L, MRPL55, EBF4, FAM181A, APC2, ENTR1, CHD3, WNK3, RNF126P1, OGFR, YPEL5, GLG1, COX7A2L, RHOH, TMCO2, TULP2, MAT1A, PSMA2, SPART,
USP27X, JPH4, SPACA7, SDHAF1, LINC00299, MVB12B, ARHGEF25, MTG1, SNX18, PLPPR3, ZNF414, PDE9A, GATAD2A, FGF8, LIN37, C1orf174, DAGLA, FAABTP, ZCCHC17, KCNJ12, SFTPC, RHCG, CCS, KCNIP3, EXOSC3,
TCAP, KLHL7, HCG22, DPYSL5, ALKBH6, LOC100289495, HNRNPAB, TARBP2, DOLPP1, VAX2, SAC3D1, GIT1, THRAP3, LOC339807, CDKN2A-AS1, TNXB, PRND, MITD1, SGTA, DDX18, NPTX2, HOOK1, DNLZ, CNTNAP2, RIPOR3,
ATP5F1D, NDUFA11, SPEG, COL18A1-AS1, C20orf173, FZD9, FOXO4, RBX1, DNASE1L3, LOC155060, COL25A1, KPNB1, HNRNPCL1, SSBP1, KCNA7, MIR1-1HG, LRATD2, TIMELESS, AGXT, MAGED1, MIR3936HG, GATD3, CECR7, SDS, B3GNT4,
LGI2, MAST1, CDK1, MAGEL2, EPOP, CHAF1A, UPF1, KLHL40, CCDC116, TSPYL3, DYNC2LI1, IFT88, MYBPC3, EGR2, SSPOP, NXPH3, HSPA12B, IGF1, LINC00574, LRP1B, EXOSC9, GATA1, DSCR4, RETN, PALS2,
ZNF781

Low expression (377):
MINDY2, HGS, C3orf18, DHRS4-AS1, PCARE, PPP1R21, HERC3, ATP6V1A, PLA2G15, KIAA1210, SNORC, CCDC141, HRH4, PRKCSH, BTBD10, ADAM10, TOB2, FBXW11, PSEN1, TXNDC11, SHROOM1, GPATCH2, FAIM, RRN3P3, ATOSA,
ECI1, MFSD8, SOS2, CSGALNACT2, MOSPD1, BRS3, SEC23B, FRMD6-AS1, SRPRA, SEC61A1, P4HB, SAT1, NAPA, ROCK2, ALDH6A1, ZNF587B, TINF2, ZFYVE26, CD46, ADH1A, NCSTN, SPDYA, RSPRY1, BCL10, SLX4IP,
PTPMT1, BROX, SLC30A1, BCL2L13, STAG3, LYRM1, USP34, CDC42SE1, P2RX6, GBF1, PTPRA, TMEM214, MYO1E, STRN4, MAML2, SEL1L, DHRS7, C11orf68, GPR18, STAG2, EID3, PEX39, CCPG1, TPP1, OSBPL9,
B3GNT2, KRTAP3-1, STX5, MXD1, AFTPH, SETD6, FAM13A-AS1, HIGD1A, CHURC1, TBX19, ENKD1, DNAJC3, MTM1, NSUN5, LINC00520, PTGR3, FAM221A, GALNT1, ZDHHC11, ERICH6, KCTD5, PSMF1, IRGM, BANK1, AP2A1,
PLCD1, C9orf152, ZSCAN22, TIGD1, CYLD, LRP10, HSCB, ERO1A, OLFML1, COPA, DNAJC24, SGMS1, MTRR, BRD10, NUCB1, MDH1B, ATG3, PTPRD, ENTPD5, NSUN3, TSGA10, DOCK9, GPR143, PKM, VRK3,
ZNF154, TSC2, ATF6, TENT2, CD48, DEFB127, RPL32P3, IRF2BP1, ERP44, RRH, CALR, TBC1D23, TERF2, CDKN2B-AS1, MAP3K14, NLRX1, FRG2C, RMP64, YTHDF3, ADH1B, LNPEP, DNAL1, PPP2R1A, LONP2, GALNT10,
COG3, TNN, ARL5B, ATG7, SF3B4, MAPK8, UBC, MAVS, GBE1, CSTF2T, EPB42, RPGR, FBXO38, DAAM1, JRKL, VPS35, CUL4B, PLCXD3, PEX26, REM2, OS9, ILK, XBP1, COL1A2, GSKIP,
PGBD3, FEM1B, ZNF552, STXBP3, SNX6, NCOA4, SPRR1B, ADAM12, TPP2, BLOC1S3, RNF19A, KDM1B, DNAJC10, CTPS2, RIMS2, MLH3, TGOLN2, RAB5A, ZNF641, C1RL, C15orf40, FAM222B, RBKS, LOC100270804, EXD2,
GCLM, OAZ3, PABIR3, TEX41, OR8G2P, VIPAS39, MAP3K1, MPV17, PLPP4, SERPINB5, CNDP2, ALDH8A1, AP2B1, GON4L, BBOF1, SLC35B2, RIOK3, UGP2, CRYBG3, QSER1, CLIP1, MINDY3, PEX11B, TRAPPC1, MCL1,
LRRFIP2, SF3A2, TCN1, ABCD4, PTBP3, MOSPD2, ATG4A, PAH, PPP4R3B, DDX42, SUCLG2, TRIM51, DEUP1, ZNF19, TLN1, CMTM7, ERLEC1, GPR171, BLZF1, TRIM14, KRT4, SLC35A5, HSD3B1, SPTBN5, ARMC2,
LOC285740, LOC440028, TMEM185A, ABHD5, CERS3, C2orf80, REL, CXorf58, LGALS8, THEM4, NOB1, ZNF33B, SLC33A1, UGCG, RHOG, DGKH, CREBRF, WWP2, LINC00467, TASP1, NRIP1, TYW5, SLC7A6OS, TIGD4, PDHX,
GRPR, TIPARP-AS1, DNAJC3-DT, MCTS1, AMPD3, EPHX1, ASCC2, CCDC158, ADM, SMIM11, JCHAIN, RTN4RL2, BRWD1-AS1, HNRNPUL1, KRT6C, DYNLT2, MROH1, CPD, MAPK1, FILIP1, PITPNC1, ETFA, CNTNAP5, ATP13A3, ZNF804B,
MAN1A1, BECN1, DNM3, SACK1B, PER2, GZF1, SLC20A2, NPR3, CPPED1, HECTD3, ZBTB26, IFNA10, AP2M1, RAB27A, STK26, HIPK3, PRKG1, IFI27L1, IRF2BP2, RNF31, SHKBP1, FLJ37035, TANGO2, CDV3, RNLS,
KCTD21, CFL1, PET117, EIF2D, SNRK, LOC100652931, GDAP2, ECM2, GPATCH11, ARFGEF1, KRTAP4-1, M1AP, ADAM5, C1orf50, SNAPC5, FASTKD5, HAS3, HEBP2, ITFG1, QNG1, DOCK8, SRSF8, RNF207, EVI2B, SELENOK,
LRRC72, SPEF2, ANKRD28, MBD5, MAN1A2, FICD, TYRP1, SACS-AS1, PCSK1, NCEH1, LOC100507634, IL37, CD52, ZNF416, MARCHF7, MYOF, GIPC2, CRAMP1, LOC100506325, ST7L, ARL8B, CACNA2D4, TUBAL3, FASLG, PTPN11,
PDPK1, ATG13
